Leukocyte adhesion deficiency type 1
Homo sapiens, Enrichr library Rare Diseases AutoRIF ARCHS4 Predictions

Set type: genes associated with a disease
Resource: https://amp.pharm.mssm.edu/geneshot/

Genes (200):
ACP5, ACSL1, ADA2, ADAM8, ADCY7, ADGRE2, ADORA2A, AIF1, AMPD3, AOAH, AP5B1, APOBR, AQP9, ARAP1, ARHGAP27, ARHGAP30, ARRB2, BCL3, C1QA, C1QC, C3AR1, C5AR1, CAPG, CCR1, CCR5,
CCRL2, CD14, CD163, CD274, CD300LB, CD4, CD68, CD86, CEBPB, CFP, CHST11, CLEC4E, CMKLR1, CREG1, CSF1R, CSF2RB, CTSB, CTSD, CTSS, CTSZ, CXCL16, CXCL3, CYBA, CYBB, CYTH4,
DHX58, EFHD2, EHBP1L1, EHD1, ELF4, ELL, EMILIN2, FCER1G, FCGR2B, FCGR2C, FCGRT, FGR, FLVCR2, FMNL1, FOLR2, FTL, GBP2, GM2A, GMIP, GNAI2, GPR84, GPSM3, GRN, HCK, HCLS1,
HK3, HLA-A, IFI30, IFNGR2, IL10RA, IL17RA, IL1RN, IL6R, IRF5, ITGAM, ITGAX, KCNQ1, LACTB, LAPTM5, LCP1, LCP2, LGALS9, LGMN, LILRA6, LILRB1, LILRB2, LILRB3, LILRB4, LILRB5, LITAF,
LRRC25, LSP1, LYN, MAN2B1, MAP2K3, MAPKAPK2, METRNL, MGAT1, MMP19, MMP9, MOB3C, MPEG1, MS4A7, MSC, MYO1F, MYO9B, NADK, NCF1, NCF2, NCF4, NCKAP1L, NFAM1, NFKB2, NFKBIE, NINJ1,
NLRC4, NOD2, NPC2, NPL, OGFR, OSCAR, PFKFB3, PIK3AP1, PIK3R5, PILRA, PLAUR, PLBD1, PLCB2, PLEK, PLEKHO1, PLEKHO2, PPM1M, PPP1R18, PRKCD, PSAP, PTAFR, PTPRE, RAB7B, RELB, RHOG,
RIN3, RNASE1, RNF19B, RPS6KA1, SBNO2, SECTM1, SIGLEC1, SIGLEC9, SIRPA, SLC11A1, SLC15A3, SLC2A6, SLC43A2, SLC49A3, SLC7A7, SOCS3, SPHK1, SPI1, SQOR, STAB1, STK40, STX11, STXBP2, TBXAS1, TCIRG1,
TGFB1, THEMIS2, TICAM1, TLR2, TLR8, TMBIM1, TMEM127, TNFAIP2, TNFRSF14, TNFRSF1B, TNFSF13, TNIP1, TOM1, TPP1, TRAF1, TRIM25, TYMP, TYROBP, UNC93B1, VASP, VAV1, VSIG4, VSIR, WAS, ZC3H12A
